Organism: Homo sapiens
Source: Harmonizome dataset GO Molecular Function Annotations 2025
Set type: molecular function
Association: gene-molecular function associations from curated gene annotations
Measurement: association by literature curation

Genes (41):
- A2M (alpha-2-macroglobulin)
- A2ML1 (alpha-2-macroglobulin like 1)
- AHSG (alpha 2-HS glycoprotein)
- CST3 (cystatin C)
- CST7 (cystatin F)
- CSTB (cystatin B)
- ERC2 (ELKS/RAB6-interacting/CAST family member 2)
- GBP2 (guanylate binding protein 2)
- GBP5 (guanylate binding protein 5)
- GPC3 (glypican 3)
- ITIH2 (inter-alpha-trypsin inhibitor heavy chain 2)
- ITIH3 (inter-alpha-trypsin inhibitor heavy chain 3)
- ITIH4 (inter-alpha-trypsin inhibitor heavy chain 4)
- LPA (lipoprotein(a))
- OPRPN (opiorphin prepropeptide)
- PARK7 (Parkinsonism associated deglycase)
- PCSK1N (proprotein convertase subtilisin/kexin type 1 inhibitor)
- PI3 (peptidase inhibitor 3)
- PROS1 (protein S)
- PSMF1 (proteasome inhibitor subunit 1)
- PZP (PZP alpha-2-macroglobulin like)
- RECK (reversion inducing cysteine rich protein with kazal motifs)
- RENBP (renin binding protein)
- SERPINB1 (serpin family B member 1)
- SERPIND1 (serpin family D member 1)
- SERPINF2 (serpin family F member 2)
- SGPP2 (sphingosine-1-phosphate phosphatase 2)
- SIMC1 (SUMO interacting motifs containing 1)
- SLPI (secretory leukocyte peptidase inhibitor)
- SMR3A (submaxillary gland androgen regulated protein 3A)
- SMR3B (submaxillary gland androgen regulated protein 3B)
- SPINK1 (serine peptidase inhibitor Kazal type 1)
- SPINK2 (serine peptidase inhibitor Kazal type 2)
- SPINT2 (serine peptidase inhibitor, Kunitz type 2)
- TFPI (tissue factor pathway inhibitor)
- THBS1 (thrombospondin 1)
- TIMP1 (TIMP metallopeptidase inhibitor 1)
- TIMP2 (TIMP metallopeptidase inhibitor 2)
- UCHL5 (ubiquitin C-terminal hydrolase L5)
- USP14 (ubiquitin specific peptidase 14)
- WFDC2 (WAP four-disulfide core domain 2)

Set: peptidase inhibitor activity
Stops, prevents or reduces the activity of a peptidase, any enzyme that catalyzes the hydrolysis peptide bonds. (Gene Ontology, GO_0030414)
Link: http://amigo.geneontology.org/amigo/term/GO:0030414
